Organism: Homo sapiens
Source: Harmonizome dataset GO Biological Process Annotations
Set type: biological process
Association: gene-biological process associations from curated gene annotations
Measurement: association by literature curation

Genes (56):
UNC5B EYA1 FAS PPP2R1A CFLAR TNFSF10 IL1A HTRA2 CX3CL1 TNF ELAPOR1 TRADD IL7 FADD COL2A1 JAK3 DAPK3 BCL2 BCL2L10 STRADB SRPX TNFRSF10A MAPK7 BAX FGFR1
IFI6 WWOX CSF2 TERT GDNF PF4 MAP2K5 RIPK1 RET TNFRSF10B GAS1 FGF10 ZC3HC1 SNAI2 IL1B PPP2R1B MCL1 PPP1CA AKT1 TGFB2 FASLG CTNNA1 FYN NF1 CX3CR1
GFRAL TRAF2 BCL2L1 INHBA GATA1 CASP8

Gene list: regulation of extrinsic apoptotic signaling pathway in absence of ligand
Any process that modulates the frequency, rate or extent of extrinsic apoptotic signaling pathway in absence of ligand. (Gene Ontology, GO_2001239)
Link: http://amigo.geneontology.org/amigo/term/GO:2001239
